tshr
Homo sapiens, Harmonizome dataset GeneRIF Biological Term Annotations

thyroid stimulating hormone receptor. The protein encoded by this gene is a membrane protein and a major controller of thyroid cell metabolism. The encoded protein is a receptor for thyrothropin and thyrostimulin, and its activity is mediated by adenylate cyclase. Defects in this gene are a cause of several types of hyperthyroidism. Three transcript variants encoding different isoforms have been found for this gene. [provided by RefSeq, Dec 2008] (NCBI Entrez Gene Database, 7253)

Set type: biological term
Association: gene-biological term associations from literature-supported statements describing functions of genes
Measurement: association by literature curation

Genes (23):
- ARRB1 (arrestin beta 1)
- PAX8 (paired box 8)
- THRB (thyroid hormone receptor beta)
- CGA (glycoprotein hormones, alpha polypeptide)
- THRA (thyroid hormone receptor alpha)
- IL1R1 (interleukin 1 receptor type 1)
- SLC5A5 (solute carrier family 5 member 5)
- TG (thyroglobulin)
- RASSF1 (Ras association domain family member 1)
- NRXN3 (neurexin 3)
- ADAM10 (ADAM metallopeptidase domain 10)
- TSHR (thyroid stimulating hormone receptor)
- NKX2-5 (NK2 homeobox 5)
- SLC26A4 (solute carrier family 26 member 4)
- RASD2 (RASD family member 2)
- CDKN2A (cyclin dependent kinase inhibitor 2A)
- TPO (thyroid peroxidase)
- RARB (retinoic acid receptor beta)
- PTPN12 (protein tyrosine phosphatase non-receptor type 12)
- KCNIP3 (potassium voltage-gated channel interacting protein 3)
- SCRIB (scribble planar cell polarity protein)
- GNAS (GNAS complex locus)
- LHCGR (luteinizing hormone/choriogonadotropin receptor)
